Organism: Homo sapiens
Source: Enrichr library DisGeNET
Set type: genes associated with a disease
Resource: https://www.disgenet.org

Genes (24):
- EPAS1 (endothelial PAS domain protein 1)
- MPL (MPL proto-oncogene, thrombopoietin receptor)
- PPP1R12C (protein phosphatase 1 regulatory subunit 12C)
- HIF1A (hypoxia inducible factor 1 subunit alpha)
- HBB (hemoglobin subunit beta)
- EPO (erythropoietin)
- EGLN1 (egl-9 family hypoxia inducible factor 1)
- PKLR (pyruvate kinase L/R)
- STAT5A (signal transducer and activator of transcription 5A)
- PPP1R13B (protein phosphatase 1 regulatory subunit 13B)
- EGLN3 (egl-9 family hypoxia inducible factor 3)
- SH2B3 (SH2B adaptor protein 3)
- VHL (von Hippel-Lindau tumor suppressor)
- CBFA2T2 (CBFA2/RUNX1 partner transcriptional co-repressor 2)
- BPGM (bisphosphoglycerate mutase)
- JAK2 (Janus kinase 2)
- EGLN2 (egl-9 family hypoxia inducible factor 2)
- STAT5B (signal transducer and activator of transcription 5B)
- PIK3R1 (phosphoinositide-3-kinase regulatory subunit 1)
- PIK3R2 (phosphoinositide-3-kinase regulatory subunit 2)
- EPOR (erythropoietin receptor)
- HBA2 (hemoglobin subunit alpha 2)
- HBA1 (hemoglobin subunit alpha 1)
- ARHGEF7 (Rho guanine nucleotide exchange factor 7)

Set: Familial erythrocytosis
